extrinsic component of neuronal dense core vesicle membrane
Homo sapiens, SynGO

GO term: GO:0098674

Annotated genes (2):
- CADPS (calcium dependent secretion activator): PMID 9697858 (intacttissue, em, wb, generic, antibody)
- STXBP5 (syntaxin binding protein 5): PMID 28746398 (cultneuron, em, wffluo, overexpression, antibody); PMID 17881523 (intacttissue, em, antibody)
